Organism: Homo sapiens
Source: miEAA, GO Annotations indirect mature

microRNAs (18):
- hsa-miR-1193
- hsa-miR-147a
- hsa-miR-335-5p
- hsa-miR-3650
- hsa-miR-370-5p
- hsa-miR-382-3p
- hsa-miR-3911
- hsa-miR-3974
- hsa-miR-4434
- hsa-miR-4516
- hsa-miR-4531
- hsa-miR-493-3p
- hsa-miR-5703
- hsa-miR-574-5p
- hsa-miR-644a
- hsa-miR-6770-5p
- hsa-miR-6867-5p
- hsa-miR-7847-3p

microRNA set: positive regulation of anterograde dense core granule transport (GO:1901953)
